Organism: Homo sapiens
Source: Probes & Drugs

Targets (8):
- MEN1 (menin 1): biochemical pActivity 4.85
- KMT2A (lysine methyltransferase 2A): biochemical pActivity 4.85
- TIMM10 (translocase of inner mitochondrial membrane 10): biochemical pActivity 4.97
- TIMM23 (translocase of inner mitochondrial membrane 23): biochemical pActivity 4.55
- MAPT (microtubule associated protein tau): biochemical pActivity 4.65
- MAPK1 (mitogen-activated protein kinase 1): biochemical pActivity 4.5
- TP53 (tumor protein p53): biochemical pActivity 4.7
- RORC (RAR related orphan receptor C): biochemical pActivity 5.45

Compound: WAY-601986
